Carnitine palmitoyl transferase 1 deficiency
Homo sapiens, Enrichr library Rare Diseases AutoRIF Gene Lists

Set type: genes associated with a disease
Resource: https://amp.pharm.mssm.edu/geneshot/

Genes (103):
- ABCB1 (ATP binding cassette subfamily B member 1)
- ABCG2 (ATP binding cassette subfamily G member 2 (JR blood group))
- ACAA1 (acetyl-CoA acyltransferase 1)
- ACACB (acetyl-CoA carboxylase beta)
- ACADM (acyl-CoA dehydrogenase medium chain)
- ACADVL (acyl-CoA dehydrogenase very long chain)
- ACOX1 (acyl-CoA oxidase 1)
- ACSL1 (acyl-CoA synthetase long chain family member 1)
- ACTC1 (actin alpha cardiac muscle 1)
- ANGPTL3 (angiopoietin like 3)
- APOA5 (apolipoprotein A5)
- APOB (apolipoprotein B)
- APOE (apolipoprotein E)
- APOF (apolipoprotein F)
- BRAF (B-Raf proto-oncogene, serine/threonine kinase)
- C2 (complement C2)
- C3 (complement C3)
- C5 (complement C5)
- C6 (complement C6)
- CA1 (carbonic anhydrase 1)
- CA2 (carbonic anhydrase 2)
- CAV3 (caveolin 3)
- CBLIF (cobalamin binding intrinsic factor)
- CBS (cystathionine beta-synthase)
- CCR2 (C-C motif chemokine receptor 2)
- CCR5 (C-C motif chemokine receptor 5)
- CD36 (CD36 molecule (CD36 blood group))
- CD68 (CD68 molecule)
- COASY (Coenzyme A synthase)
- CPT1A (carnitine palmitoyltransferase 1A)
- CPT1B (carnitine palmitoyltransferase 1B)
- CPT2 (carnitine palmitoyltransferase 2)
- CROT (carnitine O-octanoyltransferase)
- CTSK (cathepsin K)
- CYP19A1 (cytochrome P450 family 19 subfamily A member 1)
- CYP2C8 (cytochrome P450 family 2 subfamily C member 8)
- DPP4 (dipeptidyl peptidase 4)
- DSP (desmoplakin)
- DTNB (dystrobrevin beta)
- EGF (epidermal growth factor)
- FAS (Fas cell surface death receptor)
- FASN (fatty acid synthase)
- FDFT1 (farnesyl-diphosphate farnesyltransferase 1)
- FGF21 (fibroblast growth factor 21)
- G6PC1 (glucose-6-phosphatase catalytic subunit 1)
- GAPDH (glyceraldehyde-3-phosphate dehydrogenase)
- GIP (gastric inhibitory polypeptide)
- GK (glycerol kinase)
- GLP1R (glucagon like peptide 1 receptor)
- HADHB (hydroxyacyl-CoA dehydrogenase trifunctional multienzyme complex subunit beta)
- HIF1A (hypoxia inducible factor 1 subunit alpha)
- HMGCR (3-hydroxy-3-methylglutaryl-CoA reductase)
- HNF1A (HNF1 homeobox A)
- INS (insulin)
- KY (kyphoscoliosis peptidase)
- LDLR (low density lipoprotein receptor)
- LPIN1 (lipin 1)
- MADD (MAP kinase activating death domain)
- MCC (MCC regulator of Wnt signaling pathway)
- MIP (major intrinsic protein of lens fiber)
- MTM1 (myotubularin 1)
- MTOR (mechanistic target of rapamycin kinase)
- MVD (mevalonate diphosphate decarboxylase)
- MVK (mevalonate kinase)
- MYOD1 (myogenic differentiation 1)
- NFYA (nuclear transcription factor Y subunit alpha)
- NR1H3 (nuclear receptor subfamily 1 group H member 3)
- OGG1 (8-oxoguanine DNA glycosylase)
- PDP1 (pyruvate dehydrogenase phosphatase catalytic subunit 1)
- PDP2 (pyruvate dehydrogenase phosphatase catalytic subunit 2)
- PGC (progastricsin)
- PNPLA2 (patatin like domain 2, triacylglycerol lipase)
- PPARGC1A (PPARG coactivator 1 alpha)
- PPL (periplakin)
- PRDX6 (peroxiredoxin 6)
- PRKAG3 (protein kinase AMP-activated non-catalytic subunit gamma 3)
- PRKN (parkin RBR E3 ubiquitin protein ligase)
- PTPRC (protein tyrosine phosphatase receptor type C)
- RAB4A (RAB4A, member RAS oncogene family)
- REG3A (regenerating family member 3 alpha)
- REN (renin)
- RYR1 (ryanodine receptor 1)
- RYR2 (ryanodine receptor 2)
- RYR3 (ryanodine receptor 3)
- SCD (stearoyl-CoA desaturase)
- SIRT1 (sirtuin 1)
- SLC22A5 (solute carrier family 22 member 5)
- SLC25A13 (solute carrier family 25 member 13)
- SLC2A4 (solute carrier family 2 member 4)
- SLC31A1 (solute carrier family 31 member 1)
- SLCO1B1 (solute carrier organic anion transporter family member 1B1)
- SQSTM1 (sequestosome 1)
- SREBF1 (sterol regulatory element binding transcription factor 1)
- SREBF2 (sterol regulatory element binding transcription factor 2)
- TFEB (transcription factor EB)
- TG (thyroglobulin)
- TLR4 (toll like receptor 4)
- TPM2 (tropomyosin 2)
- TPM3 (tropomyosin 3)
- TXNIP (thioredoxin interacting protein)
- UCP1 (uncoupling protein 1)
- UGT1A3 (UDP glucuronosyltransferase family 1 member A3)
- USH2A (usherin)
